Organism: Mus musculus
Source: miEAA, GO Annotations indirect mature

microRNAs (20):
- mmu-miR-1192
- mmu-miR-132-3p
- mmu-miR-17-5p
- mmu-miR-181a-5p
- mmu-miR-206-3p
- mmu-miR-20a-5p
- mmu-miR-26a-5p
- mmu-miR-324-3p
- mmu-miR-340-5p
- mmu-miR-344d-3p
- mmu-miR-344e-3p
- mmu-miR-362-5p
- mmu-miR-410-3p
- mmu-miR-466f-3p
- mmu-miR-466l-3p
- mmu-miR-467f
- mmu-miR-495-3p
- mmu-miR-590-3p
- mmu-miR-669f-3p
- mmu-miR-7b-5p

microRNA set: thigmotaxis (GO:0001966)
